# CAUGGUC

Organism: Arabidopsis thaliana
Source: miEAA, miRBase Seed family mature

microRNAs (1):
ath-miR842
